Gene set: atg16l1
Species: Homo sapiens
Database: Harmonizome dataset GeneRIF Biological Term Annotations
Description: autophagy related 16-like 1 (S. cerevisiae). The protein encoded by this gene is part of a large protein complex that is necessary for autophagy, the major process by which intracellular components are targeted to lysosomes for degradation. Defects in this gene are a cause of susceptibility to inflammatory bowel disease type 10 (IBD10). Several transcript variants encoding different isoforms have been found for this gene.[provided by RefSeq, Jun 2010] (NCBI Entrez Gene Database, 55054)
Set type: biological term
Association: gene-biological term associations from literature-supported statements describing functions of genes
Measurement: association by literature curation

Genes (17):
NOD2 NKX2-3 IFNG ITLN1 NOD1 CLTC IL23R IBD5 IL12B RB1CC1 BCL9 IRGM ATG16L1 CASP3 MIR93 PHOX2B MIR106B
